aspartate transmembrane transport
Xenopus tropicalis, Gene Ontology annotations

The process in which aspartate is transported across a lipid bilayer, from one side of a membrane to the other.

Identifier: GO:0015810
Parent terms: is a amino acid transmembrane transport; is a C4-dicarboxylate transport; is a acidic amino acid transport; is a nitrogen compound transport; is a carboxylic acid transmembrane transport
Child terms with annotated genes: D-aspartate transmembrane transport (1); L-aspartate transmembrane transport (4)
Aspect: biological process
Evidence codes: IBA biological aspect of ancestor; ISS sequence or structural similarity

Genes annotated directly (1):
- lrrc8e (leucine rich repeat containing 8 VRAC subunit E): acts upstream of or within, ISS

Genes annotated directly: involved in, IBA (4):
slc25a13, slc25a12, slc25a22l, slc25a18

Further genes annotated to more specific terms (4):
slc1a3 slc1a2 LOC100496635 slc1a5
